# regulation of nucleus size

Organism: Homo sapiens
Source: Gene Ontology annotations
Aspect: biological process
Evidence codes: IMP mutant phenotype

Any process that modulates the size of the nucleus.

Genes annotated directly (1):
- HP1BP3 (heterochromatin protein 1 binding protein 3): involved in, IMP PMID:24830416

Identifier: GO:0097298
Synonyms: regulation of nuclear size; regulation of nuclear volume
Parent terms: is a regulation of cellular component size
